Organism: Caenorhabditis elegans
Source: Gene Ontology annotations
Aspect: biological process
Evidence codes: IBA biological aspect of ancestor; IDA direct assay; IEA electronic annotation

Genes annotated directly (1):
- smd-1 (S-adenosylmethionine decarboxylase beta chain): involved in, IDA PMID:12674502; IEA; IBA

GO term: spermine biosynthetic process
The chemical reactions and pathways resulting in the formation of spermine, a polybasic amine found in human sperm, in ribosomes and in some viruses and involved in nucleic acid packaging.
Identifier: GO:0006597
Synonyms: spermine anabolism; spermine biosynthesis; spermine formation; spermine synthesis
Parent terms: is a polyamine biosynthetic process; is a spermine metabolic process
